inositol-1,3,4-trisphosphate 5-kinase activity
Bos taurus, Gene Ontology annotations

Catalysis of the reaction: 1D-myo-inositol 1,3,4-trisphosphate + ATP = 1D-myo-inositol 1,3,4,5-tetrakisphosphate + ADP + H+.

Identifier: GO:0052726
Synonyms: inositol 1,3,4-trisphosphate 5-kinase activity
Parent terms: is a inositol trisphosphate kinase activity
Aspect: molecular function
Evidence codes: EXP inferred from experiment; IBA biological aspect of ancestor; IEA electronic annotation

Genes annotated directly (1):
- ITPK1 (inositol-tetrakisphosphate 1-kinase): enables, EXP PMID:8662638; IEA; IBA
